GO term: stalled ribosome sensor activity
Species: Drosophila melanogaster
Database: Gene Ontology annotations
Description: A molecule that recognizes stalled ribosomes and initiates a signaling response.
Identifier: GO:0170011
Parent terms: is a molecular sensor activity
Aspect: molecular function
Evidence codes: IBA biological aspect of ancestor

Genes annotated directly (1):
- pelo (pelota): enables, IBA
